Organism: Mus musculus
Source: Mouse Genome Informatics, Mammalian Phenotype annotations of single-gene genotypes

Genes whose perturbation gives this phenotype (6):
- Asl (argininosuccinate lyase): Asl<tm1Wjc>/Asl<tm1Wjc> PMID:12559843; Asl<tm1Brle>/Asl<tm1Brle> PMID:22081021
- Ass1 (argininosuccinate synthetase 1): Ass1<tm1Bay>/Ass1<tm1Bay> PMID:8197477
- Bcs1l (BCS1 homolog, ubiquinol-cytochrome c reductase complex chaperone): Bcs1l<tm1.1Levp>/Bcs1l<tm1.1Levp> PMID:28424480
- Hnf1a (HNF1 homeobox A): Hnf1a<tm1Mya>/Hnf1a<tm1Mya> PMID:8598044; Hnf1a<tm2Mya>/Hnf1a<tm2Mya> PMID:8598044
- Oat (ornithine aminotransferase): Oat<tm1Dva>/Oat<tm1Dva> PMID:7550347
- Otc (ornithine transcarbamylase): Otc<spf>/Y PMID:8750014

Phenotype: decreased circulating arginine level
reduction in the amount per unit of blood of arginine, an alpha-amino acid that is glycine in which the alpha- is substituted by a 3-guanidinopropyl group
Identifier: MP:0030662
Synonyms: hypoargininaemia; hypoargininemia; reduced circulating arginine level
Parent terms: is a decreased circulating amino acid level; is a abnormal circulating arginine level; is a decreased arginine level
